Organism: Nakaseomyces glabratus CBS 138
Source: Candida Genome Database phenotype annotations

Genes whose perturbation gives this phenotype (4):
- ARO8 (bifunctional 2-aminoadipate transaminase/aromatic-amino-acid:2-oxoglutarate transaminase): null, haploid, classical genetics PMID:20199593
- GSH2 (glutathione synthase): null, classical genetics, up to 15 mM H2O2 PMID:23455613
- SET1 (histone methyltransferase SET1): null, haploid, classical genetics PMID:36108742
- SET2 (histone methyltransferase SET2): null, haploid, classical genetics PMID:36108742

Phenotype: resistance to chemicals: decreased (hydrogen peroxide)
Parent terms: is a resistance to chemicals: decreased
